Relations of Homo sapiens NDNF in MSigDB transcription factor motif sets, through Pathway Commons

NDNF has its expression controlled by HSF1; KAT2B; MYOD1; REPIN1; RUNX2; SOX5; SRY; TFAP4; VSX1.